Organism: Drosophila melanogaster
Source: FlyBase gene groups

Members (3):
- CG9393 (uncharacterized protein)
- CG5662 (uncharacterized protein)
- CG8004 (uncharacterized protein)

Gene group: Metaxins (MTX)
Identifier: FBgg0002095
